Organism: Homo sapiens
Source: DisGeNET, all sources
Class: Disease or Syndrome

Score 0.3 or more (1):
- F12 (coagulation factor XII)

Score 0.1 to 0.3 (5):
- BRAF (B-Raf proto-oncogene, serine/threonine kinase)
- GRK6 (G protein-coupled receptor kinase 6)
- MGAT2 (alpha-1,6-mannosyl-glycoprotein 2-beta-N-acetylglucosaminyltransferase)
- MAP2K1 (mitogen-activated protein kinase kinase 1)
- PTPN11 (protein tyrosine phosphatase non-receptor type 11)

Score below 0.1, mostly text-mined (8):
- COX8A (cytochrome c oxidase subunit 8A)
- F5 (coagulation factor V)
- F11 (coagulation factor XI)
- CFH (complement factor H)
- KNG1 (kininogen 1)
- PLG (plasminogen)
- VWF (von Willebrand factor)
- PGAP1 (post-GPI attachment to proteins inositol deacylase 1)

Disease: Factor XII Deficiency
UMLS: C0015526
